Organism: Homo sapiens
Source: GTRD 20.06
Method: at least one ChIP-seq meta-cluster of the factor in the promoter, -1000 to +100 bp from the transcription start site

Bound genes (12):
- AP000769.2
- ENSG00000267598
- ENSG00000279576
- FOS (Fos proto-oncogene, AP-1 transcription factor subunit)
- GAS5 (growth arrest specific 5)
- H2BC11 (H2B clustered histone 11)
- HOOK2 (hook microtubule tethering protein 2)
- MALAT1 (metastasis associated lung adenocarcinoma transcript 1)
- MAT2A (methionine adenosyltransferase 2A)
- MIR5087 (microRNA 5087)
- PKM (pyruvate kinase M1/2)
- SGK1 (serum/glucocorticoid regulated kinase 1)

Factor: MAP2K1 (mitogen-activated protein kinase kinase 1)
